CDKN1C
Homo sapiens, miEAA, miRTarBase mature

microRNAs (8):
- hsa-miR-199a-5p
- hsa-miR-221-3p
- hsa-miR-221-5p
- hsa-miR-222-3p
- hsa-miR-222-5p
- hsa-miR-25-3p
- hsa-miR-335-5p
- hsa-miR-92b-3p
